Relations of Homo sapiens MAP2K4 in curated interaction databases, through Pathway Commons

MAP2K4 interacts with AGO2 (BioGRID) [PMID 31594754]; AKT1 (BioGRID/HPRD) [PMID 11707464, 15998799]; ALDOB (IntAct/BioGRID) [PMID 24412244]; ALK (IntAct) [PMID 14968112]; APEX1 (BioGRID) [PMID 28986522]; APP (BioGRID) [PMID 21832049]; ARRB1 (IntAct/BioGRID) [PMID 19782076]; ARRB2 (IntAct/BioGRID/HPRD) [PMID 11090355, 19782076]; BIRC2 (HPRD) [PMID 18635759, 19898473]; BIRC3 (HPRD) [PMID 18635759, 19898473]; BLNK (IntAct/BioGRID) [PMID 21822214]; CD40 (HPRD) [PMID 18635759]; CDC5L (IntAct/BioGRID) [PMID 20467437]; CFLAR (IntAct/HPRD) [PMID 17110930]; CNDP2 (IntAct/BioGRID) [PMID 32707033]; CYLC2 (IntAct/BioGRID) [PMID 24412244]; DUSP22 (HPRD) [PMID 11346645]; EFNA4 (HPRD) [PMID 8755474]; EGFR (BioGRID) [PMID 24797263]; FBP2 (IntAct/BioGRID) [PMID 24412244]; FLNA (HPRD) [PMID 9006895]; FLNB (BioGRID) [PMID 19270716]; FLNC (BioGRID/HPRD) [PMID 9006895]; GCH1 (BioGRID) [PMID 19294699]; GEMIN5 (BioGRID) [PMID 17541429].
MAP2K4 interacts with HSCB (IntAct/BioGRID) [PMID 28380382]; IKBKG (HPRD) [PMID 18635759, 19898473]; IL18BP (HPRD) [PMID 7997270]; ITCH (BioGRID) [PMID 19737936]; JUN (BioGRID) [PMID 13130464]; KTI12 (BioGRID) [PMID 26344197]; LRRK2 (BioGRID) [PMID 19302196]; MAP2K6 (BioGRID) [PMID 15866172]; MAP2K7 (BioGRID/HPRD) [PMID 13130464, 14504284]; MAP3K1 (BIND/IntAct/BioGRID/HPRD) [PMID 9808624, 10713157, 10969079, 12228228, 14500727, 14581471 and 5 more]; MAP3K10 (BioGRID/HPRD) [PMID 9182538]; MAP3K11 (BioGRID) [PMID 10187804]; MAP3K12 (BioGRID/HPRD) [PMID 10187804, 35101451]; MAP3K14 (HPRD) [PMID 10521444]; MAP3K2 (BioGRID) [PMID 9162092, 10713157, 17906693]; MAP3K20 (HPRD) [PMID 11836244]; MAP3K3 (BioGRID) [PMID 9162092, 25043814]; MAP3K4 (BIND/BioGRID/HPRD) [PMID 9841871, 15866172]; MAP3K5 (BioGRID/HPRD) [PMID 11090355, 15258908, 15299005, 15310755, 16142216, 17541429]; MAP3K7 (BioGRID/HPRD) [PMID 12429732, 12556533, 18635759, 19898473]; MAP3K8 (BioGRID/HPRD) [PMID 8631303]; MAP4K2 (BioGRID) [PMID 9712898]; MAPK1 (BioGRID) [PMID 12788955]; MAPK10 (BioGRID/HPRD) [PMID 10715136, 11090355, 12788955, 15299005]; MAPK12 (HPRD) [PMID 11062067].
MAP2K4 interacts with MAPK14 (BioGRID/HPRD) [PMID 7716521, 9162092, 9808624]; MAPK8 (BIND/IntAct/BioGRID/HPRD) [PMID 9162092, 9661668, 9808624, 10713157, 11279118, 11707464 and 10 more]; MAPK8IP3 (BioGRID/HPRD) [PMID 10523642, 12189133]; MAPK9 (IntAct/BioGRID/HPRD) [PMID 11062067, 12788955, 14504284, 21900206, 22366412, 35271311]; MYD88 (HPRD) [PMID 19898473]; MYL9 (HPRD) [PMID 12391307]; NBR1 (BioGRID) [PMID 25043814]; NPM1 (IntAct) [PMID 14968112]; PLEKHA4 (BioGRID) [PMID 31091453]; PML (BioGRID) [PMID 10620019]; POLR2E (BioGRID) [PMID 36736316]; POLR2H (BioGRID) [PMID 36736316]; PRKCZ (IntAct/BioGRID) [PMID 32707033]; PUS3 (IntAct/BioGRID) [PMID 32707033]; RBBP8 (IntAct/BioGRID) [PMID 21988832]; SAR1A (BioGRID) [PMID 36736316]; SH3RF1 (HPRD) [PMID 14504284]; SH3RF3 (BioGRID) [PMID 32427938]; SPAG9 (BioGRID) [PMID 12391307]; STK4 (IntAct) [PMID 23386615]; STX17 (IntAct/BioGRID) [PMID 24412244]; SYPL1 (BIND) [PMID 15866172]; TAF10 (BIND) [PMID 12659851]; TNFAIP8L1 (BioGRID) [PMID 33713358]; TRAF2 (HPRD) [PMID 18635759].
MAP2K4 interacts with TRAF6 (HPRD) [PMID 19898473]; TRIB1 (IntAct/HPRD) [PMID 15299019]; TRIM25 (BioGRID) [PMID 29117863]; TRIM67 (BioGRID) [PMID 36215168]; UBC (BioGRID) [PMID 28190767]; UBE2N (HPRD) [PMID 18635759, 19898473]; VASP (BioGRID) [PMID 26344197]; ZDHHC17 (BioGRID) [PMID 31938047]; ZRANB1 (BioGRID) [PMID 35944360].
MAP2K4 is in a complex with ARRB2 (CORUM) [PMID 11090355]; MAP3K3 (CORUM) [PMID 25043814]; MAP3K5 (CORUM) [PMID 11090355]; MAPK10 (CORUM) [PMID 11090355]; NBR1 (CORUM) [PMID 25043814].